Gene list: vacuolar acidification (GO:0007035)
Species: Danio rerio
Database: FishEnrichr library GO Biological Process GeneRIF Predicted zscore
Set type: genes predicted for the term from their co-expression with genes already linked to it

Genes (76):
- appa (amyloid beta precursor protein a)
- appb (amyloid beta precursor protein b)
- arhgap1 (Rho GTPase activating protein 1)
- asic2 (acid sensing ion channel subunit 2)
- atp6v0ca (ATPase H+ transporting V0 subunit ca)
- atp6v0cb (ATPase H+ transporting V0 subunit cb)
- atp6v1aa (ATPase H+ transporting V1 subunit Aa)
- atp6v1b2b (ATPase H+ transporting V1 subunit B2b)
- atp6v1h (ATPase H+ transporting V1 subunit H)
- bdnf (brain derived neurotrophic factor)
- c1qtnf4 (C1q and TNF related 4)
- cacna1ab (calcium voltage-gated channel subunit alpha1 Ab)
- cacng2a (calcium voltage-gated channel auxiliary subunit gamma 2a)
- camk2g1 (calcium/calmodulin dependent protein kinase II gamma 1)
- ccdc136b (coiled-coil domain containing 136b)
- cdk5r1b (cyclin dependent kinase 5, regulatory subunit 1b (p35))
- cds2 (CDP-diacylglycerol synthase (phosphatidate cytidylyltransferase) 2)
- chd5 (chromodomain helicase DNA binding protein 5)
- chn1 (chimerin 1)
- clstn1 (calsyntenin 1)
- cntn1b (contactin 1b)
- cplx2a (complexin 2a)
- crhb (corticotropin releasing hormone b)
- diras1a (DIRAS family GTPase 1a)
- dkk3a (dickkopf WNT signaling pathway inhibitor 3a)
- dmxl2 (Dmx like 2)
- elavl4 (ELAV like RNA binding protein 4)
- en2a (engrailed homeobox 2a)
- fez1 (fasciculation and elongation protein zeta 1 (zygin I))
- flot1a (flotillin 1a)
- furinb (furin, paired basic amino acid cleaving enzyme b)
- gabrb2a (gamma-aminobutyric acid type A receptor subunit beta2a)
- galr2b (galanin receptor 2b)
- gja1b (gap junction protein alpha 1b)
- glcci1a (glucocorticoid induced 1a)
- glra1 (glycine receptor, alpha 1)
- gnb5b (G protein subunit beta 5b)
- homer1b (homer scaffold protein 1b)
- hsp70.3 (heat shock cognate 70-kd protein, tandem duplicate 3)
- hsp90aa1.2 (heat shock protein 90 alpha family class A member 1, tandem duplicate 2)
- kidins220b (kinase D interacting substrate 220b)
- kif1b (kinesin family member 1B)
- kif3a (kinesin family member 3A)
- kif5aa (kinesin family member 5A, a)
- lmo4b (LIM domain only 4b)
- lurap1 (leucine rich adaptor protein 1)
- mapk8ip3 (mitogen-activated protein kinase 8 interacting protein 3)
- maptb (microtubule-associated protein tau b)
- mlc1 (modulator of VRAC current 1)
- mtbl (metallothionein-B-like)
- ndrg4 (NDRG family member 4)
- neurod1 (neuronal differentiation 1)
- npy (neuropeptide Y)
- nsfa (N-ethylmaleimide-sensitive factor a)
- olfm1a (olfactomedin 1a)
- pak1 (p21 protein (Cdc42/Rac)-activated kinase 1)
- pank2 (pantothenate kinase 2)
- pth2 (parathyroid hormone 2)
- ptmaa (prothymosin alpha a)
- rac3b (Rac family small GTPase 3b)
- s100b (S100 calcium binding protein, beta (neural))
- scn8aa (sodium channel, voltage gated, type VIII, alpha subunit a)
- slc17a7a (solute carrier family 17 member 7a)
- slc1a2b (solute carrier family 1 member 2b)
- slc4a4a (solute carrier family 4 member 4a)
- slc6a5 (solute carrier family 6 member 5)
- snap25a (synaptosome associated protein 25a)
- stmn4 (stathmin-like 4)
- synj1 (synaptojanin 1)
- tcf7l2 (transcription factor 7 like 2)
- thrb (thyroid hormone receptor beta)
- trim9 (tripartite motif containing 9)
- vamp2 (vesicle-associated membrane protein 2)
- zic1 (zic family member 1 (odd-paired homolog, Drosophila))
- zic2a (zic family member 2 (odd-paired homolog, Drosophila), a)
- zic3 (zic family member 3 heterotaxy 1 (odd-paired homolog, Drosophila))
